Organism: Rattus norvegicus
Source: miEAA, miRBase Seed family mature

microRNAs (1):
- rno-miR-146a-3p

microRNA set: CCUGUGA
